# cAMP cell motility pathway inferred from amoeba model

Organism: Homo sapiens
Source: Enrichr library BioPlanet 2019
Set type: genes taking part in a curated pathway
Resource: https://tripod.nih.gov/bioplanet/

Genes (67):
ABI2, ACTA1, ACTA2, ACTB, ACTC1, ACTG1, ACTG2, AKT1, AMY2A, BRK1, CCL19, CYFIP2, DGKA, GCA, HLA-E, ITGA9, ITPR1, ITPR2, ITPR3, MAP2K1, MAPK3, PAK1, PDE10A, PDE11A, PDE12,
PDE1A, PDE1B, PDE1C, PDE2A, PDE3A, PDE3B, PDE4A, PDE4B, PDE4C, PDE4D, PDE4DIP, PDE5A, PDE6A, PDE6B, PDE6C, PDE6D, PDE6G, PDE6H, PDE7A, PDE7B, PDE8A, PDE8B, PDE9A, PLCB1, PLCB2,
PLCB3, PLCB4, PLCD1, PLCD3, PLCD4, PLCE1, PLCG1, PLCG2, PLCH1, PLCH2, PRKACA, PRKACB, PRKACG, PTEN, RIPK3, RPS4X, VASP
